Phenotype: lethal (part 5 of 15)
Species: Drosophila melanogaster
Database: FlyBase phenotype annotations (phenotypic class, or the anatomical structure affected)
Description: A phenotype of a population that is the death of all animals in that population at some stage or stages prior to becoming a mature adult, where mature is defined as after adult stage A3 (FBdv:00006012).
Identifier: FBcv:0000351
Parent terms: is a increased mortality during development
Child terms with annotated genes: lethal - all die before end of P-stage (2703)
Aspect: phenotypic class
Further genes annotated only to more specific terms: 1184

Genes whose perturbation gives this phenotype, continued:
- TipB: TipB<1> (recessive)
- l(1)105: l(1)105<MR> (recessive) PMID:6815525
- snky: snky<2> (paternal effect, recessive) PMID:9630751; snky<1> (paternal effect, recessive) PMID:9630751
- EG149: EG149<EG149> (recessive) PMID:19948010
- l(3)S116415: l(3)S116415<S116415> (recessive)
- Src42A: Src42A<Su(Raf)1-1> (recessive) PMID:9927462; Src42A<26-1> PMID:15857910; Src42A<k10108> PMID:26901416; 5 more
- l(3)87Ae: l(3)87Ae<1> (recessive); l(3)87Ae<3> (recessive); l(3)87Ae<2> (recessive)
- tyl (tinylike): tyl<2> (recessive)
- ER2-4: ER2-4<XE-2866> (recessive) PMID:8722784; ER2-4<XE-2171> (recessive) PMID:8722784
- l(3)98Dk: l(3)98Dk<M31> (recessive)
- Kap-alpha3: l(3)S033513<S033513> (recessive) PMID:10882518; l(3)S033513<S033513> (recessive) PMID:9409831; l(3)S033513<S033513> PMID:14704178
- l(3)SH004: l(3)SH004<SH004> (recessive)
- Strip: Strip<jam> PMID:31164352
- l(2)SH1275: l(2)SH1275<SH1275> (recessive)
- l(3)G34: l(3)G34<G34> (recessive) PMID:16749923
- l(3)S000101b: l(3)S000101b<S000101b> (recessive) PMID:9409831
- l(1)CB-6411-3: l(1)CB-6411-3<1> (recessive); l(1)CB-6411-3<1> (recessive) PMID:15238529
- l(3)SH137: l(3)SH137<SH137> (recessive)
- l(3)SH050: l(3)SH050<SH050> (recessive)
- l(2)SH0646: l(2)SH0646<SH0646> (recessive)
- Pvr: Pvr<5363> PMID:22722927; Pvr<c02195> (recessive) PMID:11955438
- Mpp6: Mpp6<k16403> (recessive); Mpp6<k16402a> (recessive) PMID:11748144
- mit(1)11: mit(1)11<1> (heat sensitive) PMID:3928429
- Patj: Patj<Δ7> PMID:22791898; Patj<Δ7> (germline clone) PMID:22791898; Patj<Δ1> PMID:23128243
- jagn: jagn<K38X> (first instar larval stage, recessive) PMID:17389229; jagn<Q21X> (first instar larval stage, recessive) PMID:17389229; jagn<W153X> (first instar larval stage, recessive) PMID:17389229; 4 more
- l(3)SH007: l(3)SH007<SH007> (recessive)
- l(3)S119307b: l(3)S119307b<S119307b> (recessive); l(3)S119307b<S133705> (recessive)
- l(2)57Ad: l(2)57Ad<16> PMID:2249760; l(2)57Ad<2> PMID:2249760; l(2)57Ad<21> PMID:2249760
- l(3)S066508: l(3)S066508<S066508> (recessive) PMID:9409831; l(3)S066508<S066508> (recessive)
- Polr2J: Polr2J<DfCLIP-190> (recessive) PMID:25694447
- l(3)S039206b: l(3)S039206b<S039206b> (recessive) PMID:9409831
- Su(var)201: Su(var)201<1> (recessive)
- l(3)S082808b: l(3)S082808b<S082808b> (recessive) PMID:9409831
- l(1)adl12: l(1)adl12<1> PMID:17246331
- l(3)S066208: l(3)S066208<S066208> (recessive) PMID:9409831
- l(2)SH1108: l(2)SH1108<SH1108> (recessive)
- l(2)46Da: l(2)46Da<21> PMID:8056304
- l(2)57Ag: l(2)57Ag<11> PMID:2249760
- l(3)S044626: l(3)S044626<S044626> (recessive); l(3)S044626<S044626> (recessive) PMID:9409831; l(3)S044626<S044628> (larval stage, recessive); 1 more
- mbl: mbl<E27> PMID:22715390; mbl<k01212> (recessive) PMID:10471706; mbl<chst-exC110> (recessive) PMID:19169922; 18 more
- l(2)30Ba: l(2)30Ba<K2> (recessive) PMID:11668674
- E(var)88D: E(var)88D<E95> (recessive) PMID:3146523
- unk: unk<R11> (recessive) PMID:1339381; unk<OR20> (recessive) PMID:1911393; unk<R31> (recessive) PMID:1339381; 5 more
- l(2)SH0366: l(2)SH0366<SH0366> (recessive)
- l(3)98Da: l(3)98Da<M313> (recessive)
- l(3)S097001: l(3)S097001<S145006> (pupal stage, recessive); l(3)S097001<S097001> (recessive) PMID:9409831; l(3)S097001<S097001> (recessive); 1 more
- l(3)S101712: l(3)S101712<S101712> (recessive) PMID:9409831; l(3)S101712<S101712> (recessive)
- l(3)S003601: l(3)S003601<S003601> (recessive) PMID:9409831
- l(2)SH0315: l(2)SH0315<SH0315> (recessive)
- l(3)67BDc: l(3)67BDc<3> PMID:3136051
- l(2)SK1: l(2)SK1<SK1> (recessive)
- l(3)S100305: l(3)S100305<S100305> (recessive) PMID:9409831
- Trxr1: Trxr1<sni-2> PMID:15120069; Trxr1<G0154> (pupal stage); Trxr1<G0154> (pharate adult stage); 9 more
- CE3-3: CE3-3<466> (recessive) PMID:12019233; CE3-3<unspecified> (recessive) PMID:12019233
- l(3)99DEj: l(3)99DEj<10-28> (recessive)
- l(2)SH0354: l(2)SH0354<SH0354> (recessive)
- Vav: Vav<PL40> (recessive) PMID:11744370; Vav<G0147> (recessive); Vav<2> (female limited, pupal stage) PMID:20147552; 2 more
- Cka: Cka<s1883> (recessive); Cka<s1883> (recessive) PMID:10471706; Cka<05836> (embryonic stage, maternal effect, recessive) PMID:11865058; 11 more
- l(3)S027302b: l(3)S027302b<S027302b> (recessive) PMID:9409831; l(3)S027302b<S027302b> (recessive)
- da: da<19> (recessive); da<1> (maternal effect, heat sensitive) PMID:1547493; da<f75> (recessive); 15 more
- l(3)neo49: l(3)neo49<1> (recessive) PMID:2830671
- l(1)1Ac: l(1)1Ac<D30.6> (recessive) PMID:1379333; l(1)1Ac<18> (recessive); l(1)1Ac<D30.6> (recessive) PMID:2115618; 5 more
- l(2)SH0517: l(2)SH0517<SH0517> (recessive)
- l(2)SH2324: l(2)SH2324<SH2324> (recessive)
- eIF1A: eIF1A<BH167> PMID:25231760; eIF1A<2232> (recessive) PMID:15744048; eIF1A<645> (recessive) PMID:15744048
- l(1)11: l(1)11<11> (recessive)
- l(3)S051022a: l(3)S051022a<S051022a> (recessive) PMID:9409831; l(3)S051022a<S051022a> (recessive)
- Ptr: Ptr<23C> PMID:36081658
- PolQ (DNA polymerase theta): PolQ<S044309b> (recessive) PMID:9409831
- fragile-locus-D: fragile-locus-D<255> (maternal effect) PMID:12871909; fragile-locus-D<193> (maternal effect) PMID:12871909; fragile-locus-D<189> (maternal effect) PMID:12871909
- l(1)71B: l(1)71B<MR> (recessive) PMID:6815525
- l(1)6C-166: l(1)6C-166<6C-166> (recessive) PMID:11854416
- SR3-8: SR3-8<S-131> (recessive) PMID:8722784
- Mgtor: Mgtor<k03905> (recessive); Mgtor<k03905> (recessive) PMID:10471706
- sav: sav<1> (recessive) PMID:12202036; sav<4> (recessive) PMID:12202036; sav<2> (recessive) PMID:12202036; 1 more
- l(2)k09107: l(2)k09107<k09107> (recessive)
- l(2)10425: l(2)10425<10425> (recessive); l(2)10425<10425> (recessive) PMID:10471706
- l(2)SH0762: l(2)SH0762<SH0762> (recessive)
- VhaAC39-1: VhaAC39-1<FY38> (recessive) PMID:29742016; VhaAC39-1<FZ29> (recessive) PMID:29742016
- l(2)k06612: l(2)k06612<k06612> (recessive); l(2)k06612<k06612> (recessive) PMID:10471706
- l(3)S140612: l(3)S140612<S140612> (recessive) PMID:9409831
- l(2)24EFg: l(2)24EFg<1> (recessive)
- Mod(Prat:bw)3-3: Mod(Prat:bw)3-3<3-3> (recessive) PMID:12930749
- l(2)k12004: l(2)k12004<k12004> (recessive)
- Ptpmeg2: Ptpmeg2<G0232> (recessive)
- gsb: gsb<hs.PZ> (heat sensitive) PMID:8026326; gsb<N.prd> PMID:11152638; gsb<01155> (recessive) PMID:10471706
- CG8516: CG8516<d10724> (recessive)
- l(3)96Bc: l(3)96Bc<1> (recessive)
- Ctr1A: Ctr1A<25> (recessive) PMID:22398840; Ctr1A<25> (recessive, second instar larval stage) PMID:17573340; Ctr1A<25> (first instar larval stage, recessive) PMID:17573340; 2 more
- l(3)S090405b: l(3)S090405b<S090405b> (recessive) PMID:9409831
- en::hry: en::hry<hb.PJ> (female) PMID:9367988
- l(3)68Bd: l(3)68Bd<3> (recessive) PMID:3082712; l(3)68Bd<4> (recessive) PMID:3082712; l(3)68Bd<2> (recessive) PMID:3082712
- Amt: Amt<CB05192> PMID:17194782
- l(2)25Fc: l(2)25Fc<1> (recessive) PMID:6414883
- 2L1683: 2L1683<2L1683> (recessive) PMID:17603108
- CIAPIN1: Ciapin1<k10011> (recessive) PMID:10471706; Ciapin1<2> (recessive) PMID:408228; Ciapin1<1> (recessive); 1 more
- l(3)j1B10: l(3)j1B10<j1B10> (recessive)
- l(2)50B: l(2)50B<50B> (recessive) PMID:10430590
- l(2)k11009: l(2)k11009<k11009> (recessive) PMID:10471706; l(2)k11009<k11009> (recessive)
- l(1)11BEa: l(1)11BEa<l(1)17-36> (recessive); l(1)11BEa<16-93> (recessive); l(1)11BEa<9-38-2> (recessive); 1 more
- l(1)2Fd: l(1)2Fd<6> (recessive) PMID:813108; l(1)2Fd<6> (recessive); l(1)2Fd<18>; 38 more
- l(3)89Df: l(3)89Df<M2922> (recessive)
- l(3)S065103: l(3)S065103<S065103> (recessive) PMID:9409831; l(3)S065103<S065103> (recessive)
- l(4)A6 (lethal (4) A6): l(4)A6<A6> (recessive) PMID:12324945
- Rpn11: Rpn11<KO> PMID:33177084
- ATP6AP2: ATP6AP2<CB03837> PMID:17194782; ATP6AP2<Δ1> PMID:23292348
- l(3)S103114 (lethal (3) S103114): l(3)S103114<S103114> (recessive); l(3)S103114<S103114> (recessive) PMID:9409831
- trn: trn<S064117> (recessive) PMID:9409831; trn<S002405a> (recessive); trn<S002405a> (recessive) PMID:9409832
- l(2)37Dc: l(2)37Dc<1> (recessive) PMID:826448
- l(3)S101504: l(3)S101504<S101504> (recessive) PMID:9409831
- E(smoDN)E: E(smoDN)E<995> (recessive) PMID:15744048; E(smoDN)E<2087> (recessive) PMID:15744048
- l(1)G0120: l(1)G0120<G0120> (pharate adult stage); l(1)G0120<G0120> (pupal stage); l(1)G0120<G0120> (recessive)
- ck: ck<11> (recessive) PMID:408228; ck<6> (recessive); ck<9> (recessive); 11 more
- bob: bob<38-2> (recessive) PMID:12930750; bob<C1406> (recessive); bob<43-21> (recessive) PMID:12930750; 2 more
- LanA: LanA<4A8> (recessive) PMID:9310327; LanA<160> (recessive) PMID:8223265; LanA<25> (recessive) PMID:8223265; 3 more
- l(1)16Fk: l(1)16Fk<13167> PMID:2116353
- l(2)37CDa: l(2)37CDa<E142M> (recessive) PMID:826448
- l(1)56: l(1)56<MR> (recessive) PMID:6815525
- l(2)SH0551: l(2)SH0551<SH0551> (recessive)
- l(2)k06524: l(2)k06524<k06524> (recessive) PMID:10471706
- l(3)j1E6: l(3)j1E6<j1E6> (recessive); l(3)j1E6<j1E6> (recessive) PMID:10471706
- l(2)SH2160: l(2)SH2160<SH2160> (recessive)
- l(1)I33g20 (lethal (1) I33g20): l(1)I33g20<1>
- tefu: tefu<atm-8> (recessive, heat sensitive) PMID:15296750; tefu<atm-8> (recessive, heat sensitive) PMID:22024169; tefu<1> (recessive) PMID:11398972; 1 more
- l(3)01029: l(3)01029<01029> (recessive) PMID:10471706; l(3)01029<01029> (recessive)
- l(2)k12702: l(2)k12702<k12702> (recessive) PMID:9491068
- l(2)F2: l(2)F2<F2> (recessive) PMID:10581287
- 2L3244: 2L3244<2L3244> (recessive) PMID:17603107
- IntS4: IntS4<G0095> (recessive)
- mRpL12: mRpL12<10534> (recessive) PMID:10471706; mRpL12<10534> (recessive); mRpL12<j4B2> (recessive) PMID:10471706; 2 more
- l(1)304-60: l(1)304-60<1> (recessive) PMID:17246887
- l(3)j10B6: l(3)j10B6<j10B6> (recessive) PMID:10471706; l(3)j10B6<j10B6> (recessive)
- Itpr: Itpr<wc703> (recessive) PMID:15020420; Itpr<ka1091> (recessive) PMID:15020420; Itpr<ug3> (recessive) PMID:30080864; 8 more
- l(3)07615: l(3)07615<07615> (recessive); l(3)07615<07615> (recessive) PMID:10471706
- l(2)SH0360: l(2)SH0360<SH0360> (recessive)
- l(3)S042420: l(3)S042420<S042420> (recessive) PMID:9409831; l(3)S042420<S042420> (recessive)
- l(1)ESHS46: l(1)ESHS46<2> (recessive) PMID:3923338; l(1)ESHS46<1> (recessive) PMID:3923338; l(1)ESHS46<3> (recessive) PMID:3923338
- Scruffy: Scruffy<R14> (recessive) PMID:9367427
- dos: dos<unspecified> (recessive) PMID:8681384; dos<R31> (recessive) PMID:8681385; dos<1.46> (recessive) PMID:8681384; 3 more
- l(2)SH0367: l(2)SH0367<SH0367> (recessive)
- aay: aay<S042314> (recessive)
- l(2)SH0566: l(2)SH0566<SH0566> (recessive)
- sesB: sesB<G0386> (recessive); sesB<G0386> (recessive) PMID:14668379; sesB<PG141> (recessive) PMID:11744370; 24 more
- scaf: scaf<27> (recessive) PMID:20530545
- l(3)S015102b: l(3)S015102b<S015102b> (recessive) PMID:9409831
- l(1)7Ad: l(1)7Ad<2> (recessive) PMID:17246118; l(1)7Ad<4> (recessive) PMID:17246118; l(1)7Ad<1> (recessive) PMID:17246118; 7 more
- RpL27A: RpL27A<SH0840> (recessive)
- st: st<29> (recessive); st<7> (recessive)
- alpha-Man-IIb: α-Man-IIb<GTD1-24.1> (recessive) PMID:11156992
- Mpcp2 (Mitochondrial phosphate carrier protein 2): Mpcp2<04680> (recessive); Mpcp2<04680> (recessive) PMID:10471706; Mpcp2<00564> (recessive) PMID:10471706; 1 more
- l(2)SH1895: l(2)SH1895<SH1895> (recessive)
- l(2)k06408 (lethal (2) k06408): l(2)k06408<k06408> (recessive)
- l(1)adl9: l(1)adl9<1> PMID:17246331
- l(2)60Cd: l(2)60Cd<E1789> (recessive) PMID:2127581; l(2)60Cd<B334> (recessive) PMID:2127581; l(2)60Cd<E158> (recessive) PMID:2127581
- Nup62: Nup62<Δ24> PMID:26341556; Nup62<Δ8> PMID:26341556
- l(3)rI809: l(3)rI809<rI809> (recessive) PMID:10471706; l(3)rI809<rI809> (recessive)
- Orai: Orai<k11505> (recessive) PMID:10471706; Orai<k11505> (recessive)
- Rpn8: Rpn8<k08003> (recessive) PMID:10471706; Rpn8<k16724> (recessive); Rpn8<k08003> (recessive); 1 more
- l(2)SH1531: l(2)SH1531<SH1531> (recessive)
- l(3)S027714: l(3)S027714<S027714> (recessive); l(3)S027714<S004108b> (recessive) PMID:10767537; l(3)S027714<S004108b> (recessive) PMID:9409831
- l(1)B8.5: l(1)B8.5<B8.5> (recessive) PMID:1379333
- SdhA: SdhA<4> (recessive) PMID:6947038; SdhA<7>; SdhA<4>; 14 more
- l(3)ry160: l(3)ry160<1> (recessive) PMID:1849859
- Dif: Dif<MI05295> PMID:25824290; Dif<MI05295-GFSTF.1> PMID:25824290
- Prosalpha2: Prosα2<SuDTS> (larval stage, recessive) PMID:16648584; Prosα2<SuDTS> (pupal stage, recessive) PMID:16648584
- l(3)S068911: l(3)S068911<S068911> (recessive); l(3)S068911<S068911> (recessive) PMID:9409831
- zfh2: zfh2<7-M547> (recessive) PMID:18245350; zfh2<2-M371.R> PMID:15340080; zfh2<1-M707.R> PMID:15340080; 5 more
- lwr: lwr<10> (recessive); lwr<05486> (recessive) PMID:11260265; lwr<02858> (recessive) PMID:11260265; 11 more
- l(2)KC-D: l(2)KC-D<EMS104> (recessive); l(2)KC-D<EMS67> (recessive)
- l(3)8E276: l(3)8E276<8E276> (recessive); l(3)8E276<L14C> (recessive)
- Grip84: Grip84<PG66> (recessive) PMID:11744370; Grip84<PG36> (recessive) PMID:11744370; Grip84<R20> (recessive) PMID:16236791; 1 more
- l(3)87Ce: l(3)87Ce<GMroX1> (recessive) PMID:10481915
- l(1)98B: l(1)98B<MR> (recessive) PMID:6815525
- Moe: Moe<G0323> (recessive); Moe<G0258> (pharate adult stage); Moe<G0258> (pupal stage); 13 more
- l(2)k10816: l(2)k10816<k10816> (recessive)
- Yeti: Yeti<LP2> (recessive) PMID:24652835; Yeti<IR18> (recessive) PMID:9223313
- l(3)S146705: l(3)S146705<S146705> (recessive) PMID:9409831; l(3)S146705<S146705> (recessive)
- l(1)A17: l(1)A17<A17> (recessive)
- Karybeta3: Karyβ3<C505> (recessive); Karyβ3<C949> (recessive); Karyβ3<j7E8> (recessive) PMID:10471706; 6 more
- l(2)Jan344: l(2)Jan344<Jan344> (recessive) PMID:11223816
- Dpit47: Dpit47<LA00491> (recessive)
- l(2)k14817: l(2)k14817<k14817> (recessive)
- nbs: nbs<1> (larval stage, recessive) PMID:16648644; nbs<1> (pupal stage, recessive) PMID:16648644
- eIF2A: eIF2A<MI06462> PMID:34278643
- l(3)ry127: l(3)ry127<1> (recessive) PMID:1849859
- l(3)ry133 (lethal (3) ry133): l(3)ry133<1> (recessive) PMID:1849859
- l(3)j14E7: l(3)j14E7<j14E7> (recessive)
- l(3)S126615a: l(3)S126615a<S126615a> (recessive) PMID:9409831
- oc: oc<XG2A> (recessive) PMID:25259927; oc<otd-XC86> PMID:1425355; oc<otd-YH13> PMID:1425355
- l(1)TK305: l(1)TK305<1> (recessive) PMID:1516819
- sng: sng<sU4> (recessive) PMID:8913755; sng<sDX1> (recessive) PMID:8913755; sng<sK1> (recessive) PMID:8913755; 1 more
- l(3)S041919: l(3)S041919<S041919> (recessive)
- TfAP-2: TfAP-2<4> (recessive) PMID:11262226; TfAP-2<17> (recessive) PMID:11262226; TfAP-2<15> (recessive) PMID:11262226; 13 more
- boss (bride of sevenless): boss<3> (recessive) PMID:2276620; boss<5> (recessive) PMID:2276620
- l(2)06424: l(2)06424<06424> (recessive) PMID:10471706; l(2)06424<06424> (recessive)
- l(3)S085005b: l(3)S085005b<S085005b> (recessive) PMID:9409831
- fj: fj<VG1> (recessive) PMID:12324945
- Su(mg)2-3: Su(mg)2-3<2-3> (recessive) PMID:9439572
- EG56: EG56<EG56> (recessive) PMID:19948010
- Mod(Prat:bw)2-1: Mod(Prat:bw)2-1<2-2> (recessive) PMID:12930749; Mod(Prat:bw)2-1<2-1> (recessive) PMID:12930749
- l(3)66EFh: l(3)66EFh<L16> (recessive)
- l(2)k06501: l(2)k06501<k06501> (recessive) PMID:9491068
- Su(ro[DOM])923: Su(ro<DOM>)923<923> (recessive) PMID:11063695; Su(ro<DOM>)923<1275> (recessive) PMID:11063695
- l(1)M37.2: l(1)M37.2<M37.2> (recessive) PMID:1379333
- l(1)19Eg: l(1)19Eg<B2.32.16> (recessive) PMID:1996129
- Mctp: Mctp<BG01140b> PMID:22530061
- rtet: rtet<07086> (recessive) PMID:10471706
- Toll-7: Toll-7<g1-1> PMID:21158756
- Dd: Ctdnep1<G0269> (pharate adult stage); Ctdnep1<G0269> (pupal stage)
- l(2)k04003: l(2)k04003<k04003> (recessive); l(2)k04003<k04003> (recessive) PMID:10471706
- Su(var)2-3: Su(var)2-3<2-3> (recessive) PMID:2505058
- l(2)SH2312: l(2)SH2312<SH2312> (recessive)
- Egm: Egm<k14708> (recessive) PMID:10471706; Egm<k14708> (recessive) PMID:9491068
- E-3c4: E-3c4<4> (recessive) PMID:15998720
- l(3)17104: l(3)17104<17141> PMID:38002990; l(3)17104<17104> PMID:38002990
- por: por<G18> (embryonic stage, rescuable maternal effect) PMID:8985181; por<2E> (embryonic stage, rescuable maternal effect) PMID:8985181; por<15175> (embryonic stage, rescuable maternal effect) PMID:8985181; 20 more
- l(?)AP17: l(?)AP17<AP17> (recessive) PMID:8798144
- 2L2181: 2L2181<2L2181> (recessive) PMID:17603107
- dhd: dhd<J210> (recessive) PMID:7926776
- l(2)SH1400: l(2)SH1400<SH1400> (recessive)
- l(2)SH2255: l(2)SH2255<SH2255> (recessive)
- l(2)SH0562: l(2)SH0562<SH0562> (recessive)
- Ca-alpha1D: Ca-α1D<AR66> (recessive) PMID:2123463; Ca-α1D<X10> (recessive) PMID:2123463; Ca-α1D<X7> (recessive) PMID:2123463
- l(2)60Af: l(2)60Af<Aq-3> (recessive)
- l(2)SH0379: l(2)SH0379<SH0379> (recessive)
- Dora: Dora<PL29#2> (recessive) PMID:11744370; Dora<PL29#1> (recessive) PMID:11744370; Dora<A> PMID:35940847
- fend: fend<PG162> (recessive) PMID:11744370
- qrt: qrt<26> (maternal effect, recessive, heat sensitive) PMID:2193767; qrt<26> (maternal effect, recessive, heat sensitive)
- l(3)S125012b: l(3)S125012b<S125012b> (recessive) PMID:9409831
- Mod(Prat:bw)3-2: Mod(Prat:bw)3-2<3-2> (recessive) PMID:12930749
- l(3)S022242b: l(3)S022242b<S022242b> (recessive) PMID:9409831
- l(1)N30 (lethal (1) N30): l(1)N30<1> (recessive)
- l(1)10Bn: l(1)10Bn<1> (recessive) PMID:2499512
- l(3)82Fi: l(3)82Fi<1> (recessive); l(3)82Fi<3> (recessive); l(3)82Fi<2> (recessive)
- l(1)11A: l(1)11A<MR> (recessive) PMID:6815525
- l(3)S072611: l(3)S072611<S072611> (recessive); l(3)S072611<S072611> (recessive) PMID:9409831
- MED6: MED6<64> PMID:11438678
- l(2)k13531: l(2)k13531<k13531> (recessive) PMID:9491068
- His2Av: His2Av<L1602> (recessive); His2Av<L1602> (recessive) PMID:10471706; His2Av<n1> (recessive); 5 more
- l(3)S026420: l(3)S026420<S026420> (recessive)
- l(3)EGX4: l(3)EGX4<lx78> (recessive) PMID:2373260; l(3)EGX4<1> (recessive) PMID:2373260
- SR3-2: SR3-2<XS-355> (recessive) PMID:8722784; SR3-2<S-432> (recessive) PMID:8722784
- egg: egg<1473> (recessive) PMID:19189944
- PIG-V: PIG-V<f05618> (recessive) PMID:22575127
- l(2)SH1190: l(2)SH1190<SH1190> (recessive)
- l(2)SH0453: l(2)SH0453<SH0453> (recessive)
- Su(var)2-2: Su(var)2-2<2-2> (recessive) PMID:2505058
- l(2)SH1889: l(2)SH1889<SH1889> (recessive)
- l(2)SH1118: l(2)SH1118<SH1118> (recessive)
- l(3)neo1: l(3)neo1<1> (recessive) PMID:10471706; l(3)neo1<1> (recessive) PMID:2830671
- l(2)SH1998: l(2)SH1998<SH1998> (recessive)
- Rcc1: Rcc1<unspecified> (germline clone) PMID:15136144
- l(3)S026222b: l(3)S026222b<S026222b> (recessive) PMID:9409831
- Orc5: Orc5<1> (recessive)
- Fpps: Fpps<k06103> (recessive); Fpps<k06103> (recessive) PMID:10471706; Fpps<k03514> PMID:22970217; 1 more
- drm: drm<1> (recessive) PMID:9927461
- l(3)S147703: l(3)S147703<S147703> (recessive) PMID:9409831
- l(3)S092012b: l(3)S092012b<S092012b> (recessive) PMID:9409831
- l(3)77CDe: l(3)77CDe<P1> (recessive) PMID:10581285; l(3)77CDe<G2> (recessive) PMID:10581285; l(3)77CDe<X7> (recessive) PMID:10581285
- Taf3: Taf3<A> PMID:39804955
- l(2)SH1810: l(2)SH1810<SH1810> (recessive)
- cfo: cfo<1> (recessive)
- osk: osk<bcd.3UTR.Tag:polyHis> (dominant, maternal effect) PMID:8625849; osk<mob.bcd.UTR> (dominant, maternal effect) PMID:7925007; osk<9> (maternal effect, recessive) PMID:2070417; 14 more
- mbo: mbo<05043> (recessive) PMID:10471706; mbo<S146507b> (recessive)
- jumu: jumu<Scim31> (recessive) PMID:11290718; jumu<04746> (recessive); jumu<05264> (recessive); 11 more
- l(3)SzB90Cn: l(3)SzB90Cn<S135707> (recessive) PMID:9409831
- PMCA: PMCA<6-M528> PMID:15340080; PMCA<D> PMID:39804955
- l(3)99DEc: l(3)99DEc<3-13> (recessive)
- l(2)k03303 (lethal (2) k03303): l(2)k03303<k03303> (recessive) PMID:10471706; l(2)k03303<k03303> (recessive)
- l(3)S027005: l(3)S027005<S027005> (recessive) PMID:9409831
- l(3)03346: l(3)03346<03346> (recessive); l(3)03346<03346> (recessive) PMID:10471706
- Khc: Khc<2> (recessive) PMID:10531353; Khc<k13314> (recessive) PMID:10471706; Khc<k13219> (recessive); 33 more
- l(3)66EFe: l(3)66EFe<L7> (recessive)
- l(1)A10: l(1)A10<A10> (recessive)
- l(3)77CDg: l(3)77CDg<B5> (recessive) PMID:10581285; l(3)77CDg<eDX5> (recessive) PMID:10581285; l(3)77CDg<Y11> (recessive) PMID:10581285
- l(1)G0467: l(1)G0467<G0467> (recessive)
- dsh (dishevelled): dsh<B>; dsh<3>; dsh<3> PMID:16824921; 7 more
- Lim3: Lim3<7> (recessive) PMID:8176361; Lim3<4> (recessive) PMID:8176361; Lim3<6> (recessive) PMID:8176361
- l(1)G0279: l(1)G0279<G0279> (recessive)
- l(3)S007608 (lethal (3) S007608): l(3)S007608<S007608> (recessive)
- l(2)I46: l(2)I46<M237> (recessive) PMID:11668674; l(2)I46<I46> (recessive) PMID:11668674
- l(2)SH0349: l(2)SH0349<SH0349> (recessive)
- gsb::Poxn: gsb::Poxn<GsbN+PoxnC.prd> PMID:11152638
- l(3)S072517b: l(3)S072517b<S072517b> (recessive) PMID:9409831
- dare: dare<5> (dominant, maternal effect); dare<4> (recessive) PMID:10498693; dare<5> (embryonic stage, recessive); 1 more
- Mi-2: Mi-2<L1243> (recessive) PMID:10471706; Mi-2<L1243> (recessive); Mi-2<CA06598> PMID:17194782; 16 more
- aub: aub<AWE13> (maternal effect, recessive) PMID:8625849; aub<AHN> (maternal effect, recessive) PMID:8625849; aub<QC42> (maternal effect, recessive) PMID:8625849; 4 more
- l(1)1P3: l(1)1P3<1> (germline clone, maternal effect, recessive) PMID:2499512; l(1)1P3<1> (germline clone, maternal effect, neurogenic phenotype, recessive) PMID:2499512
- l(3)99DEg: l(3)99DEg<7-14> (recessive)
- l(1)3Da (lethal (1) 3Da): l(1)3Da<5> (recessive) PMID:6408464; l(1)3Da<5> (recessive) PMID:2499512
- l(2)SH1894: l(2)SH1894<SH1894> (recessive)
- Myb: Myb<MH107> (recessive) PMID:15256498; Myb<2> (heat sensitive) PMID:12834870; Myb<1> (heat sensitive) PMID:12834870; 8 more
- l(1)10Bk: l(1)10Bk<1> (germline clone, maternal effect, recessive) PMID:2499512; l(1)10Bk<6> (recessive); l(1)10Bk<5> (recessive); 4 more
- LA00007: LA00007<LA00007> (recessive)
- tsh: tsh<ae-23.2> (recessive) PMID:10382289; tsh<hs.PdZ> (heat sensitive) PMID:7925029; tsh<Gal4-1> (recessive); 8 more
- l(1)MZ10: l(1)MZ10<1> (recessive)
- l(3)09143: l(3)09143<09143> (recessive)
- l(3)SH066: l(3)SH066<SH066> (recessive)
- Atg1 (Autophagy-related 1): Atg1<01413> (recessive) PMID:10471706; Atg1<01413> (recessive); Atg1<00305> (recessive) PMID:10471706; 1 more
- l(2)SH0477: l(2)SH0477<SH0477> (recessive)
- stumps (stumps): stumps<09904b> (recessive) PMID:9809073; stumps<09904b> (recessive) PMID:10224263; stumps<CB05360> PMID:17194782; 4 more
- moi (modigliani): moi<CB02140> PMID:33085660; moi<S096713> (recessive) PMID:19181850
- ftz-f1: ftz-f1<CB05043> PMID:17194782; ftz-f1<209> PMID:11520662; ftz-f1<209> (maternal effect, recessive) PMID:14654217; 15 more
- Srrm234: Srrm234<G21980> (recessive); Srrm234<ΔN> PMID:31292260
- tll (tailless): tll<11> (recessive) PMID:8097886; tll<5> (recessive) PMID:8097886; tll<3> (recessive) PMID:8097886; 9 more
- l(3)63Bi: l(3)63Bi<1> (recessive) PMID:1916243
- snk (snake): snk<1> (maternal effect)
- lig: lig<2> (recessive) PMID:23874212; lig<1> (recessive) PMID:23874212; lig<3> (recessive) PMID:23874212
- l(3)S093705b: l(3)S093705b<S093705b> (recessive) PMID:9409831
- Su(SuRaf1)11: Su(SuRaf1)11<11> (recessive) PMID:9927462
- l(2)SH2156: l(2)SH2156<SH2156> (recessive)
- l(2)SH1636: l(2)SH1636<SH1636> (recessive)
- l(2)51F: l(2)51F<lK5> PMID:2249762
- krz: krz<c01503> PMID:24077307; krz<S047819> PMID:31325455; krz<S047819> PMID:18719405; 6 more
- l(3)S136414b: l(3)S136414b<S136414b> (recessive) PMID:9409831
- Pgd: Pgd<n94> (recessive); Pgd<n94> (recessive) PMID:813108; Pgd<n9>; 47 more
- Ero1L: Ero1L<A309> (recessive) PMID:8208247; Ero1L<C8> (recessive); Ero1L<unspecified> (recessive) PMID:7789770; 2 more
- l(3)05057: l(3)05057<05057> (recessive) PMID:10471706
- l(2)SH0650: l(2)SH0650<SH0650> (recessive)
- l(3)S005005: l(3)S005005<S005005> (recessive) PMID:9409831
- l(3)64Cb: l(3)64Cb<1-2> (recessive) PMID:8849893; l(3)64Cb<6-1> (recessive) PMID:8849893; l(3)64Cb<6-2> (recessive) PMID:8849893; 3 more
- enok: enok<1> (recessive) PMID:11231125; enok<2> (recessive) PMID:11231125
- l(3)S089303b: l(3)S089303b<S089303b> (recessive) PMID:9409831
- coro: coro<k08011> (recessive) PMID:10471706; coro<k08011> (recessive)
- 2L2218: 2L2218<2L2218> (recessive) PMID:17603107
- l(2)SH0908: l(2)SH0908<SH0908> (recessive)
- l(1)K5: l(1)K5<1> (recessive)
- ms(3)K81: ms(3)K81<1> PMID:8099708; ms(3)K81<Z5795> (paternal effect); ms(3)K81<6> (paternal effect); 1 more
- Etf-QO (Electron transfer flavoprotein-ubiquinone oxidoreductase): Etf-QO<KO> PMID:40519079
- l(1)CL: l(1)CL<1> (recessive) PMID:10430588
- l(2)SH0430: l(2)SH0430<SH0430> (recessive)
- l(3)S105307: l(3)S105307<S105307> (recessive); l(3)S105307<S105307> (recessive) PMID:9409831
- gek: gek<09373> (embryonic stage, maternal effect) PMID:8978055; gek<09373> (recessive); gek<09373> (recessive) PMID:10471706; 1 more
- axed: axed<0011> (recessive) PMID:28683272; axed<2094> (recessive) PMID:28683272
- Su(H): Su(H)<IB115> PMID:7813798; Su(H)<8> (recessive) PMID:115744; Su(H)<7> (recessive); 19 more
- Abl: Abl<04674> (recessive) PMID:9584098; Abl<04674> (recessive) PMID:10471706; Abl<MI00347> PMID:25824290
- EMC6 (ER membrane protein complex subunit 6): EMC6<N10> PMID:31263175
- melt: melt<S144114> (recessive); melt<S144114> (recessive) PMID:9409831
- l(2)SH0386: l(2)SH0386<SH0386> (recessive)
- l(1)7-103: l(1)7-103<7-103> (recessive) PMID:6408464
- l(3)S098513b: l(3)S098513b<S098513b> (recessive) PMID:9409831
- l(4)102CDj: l(4)102CDj<3> (recessive) PMID:14170379; l(4)102CDj<3> (recessive) PMID:5569209; l(4)102CDj<2> (recessive) PMID:5569209; 3 more
- l(3)SH105: l(3)SH105<SH105> (recessive)
- wbl: wbl<M88> (embryonic stage, non-rescuable maternal effect, recessive) PMID:9420336; wbl<AR51> (non-rescuable maternal effect, recessive) PMID:9420336; wbl<RP> (embryonic stage, non-rescuable maternal effect, recessive) PMID:9420336; 3 more
- l(3)03884: l(3)03884<03884> (recessive) PMID:7671793
- l(3)89Bn: l(3)89Bn<M154> (recessive); l(3)89Bn<M2915> (recessive); l(3)89Bn<M52> (recessive)
- l(2)T-14.3: l(2)T-14.3<T-14.3> (recessive) PMID:3143620
- hry::hkb: hry::hkb<hb.PG> (female) PMID:10433905
- bcd (bicoid): bcd<RD1> (maternal effect) PMID:1975239; bcd<Sxl.Pe> (female) PMID:7823955
- Sos: Sos<k06321> (recessive); Sos<k05705> (recessive); Sos<eDN4> (recessive) PMID:8913755; 17 more
- l(3)S049701: l(3)S049701<S049706> (recessive)
- fragile-locus-C: fragile-locus-C<215> (maternal effect) PMID:12871909
- l(3)S042622 (lethal (3) S042622): l(3)S042622<S042622> (recessive)
- l(3)SH002: l(3)SH002<SH002> (recessive)
- l(1)294-16: l(1)294-16<1> (recessive) PMID:17246887
- l(2)SH0516: l(2)SH0516<SH0516> (recessive)
- IntS8: IntS8<SH1314> (recessive)
- l(2)38Da: l(2)38Da<64> (recessive) PMID:9649534
- cant (cat of nine tails): cant<WO21> (recessive)
- crp (cropped): crp<MI06880-GFSTF.0> PMID:25824290; crp<MI06880> PMID:25824290; crp<03101> (recessive); 33 more
- l(3)87Eb: l(3)87Eb<4>; l(3)87Eb<2>; l(3)87Eb<5>; 2 more
- l(2)SH0265: l(2)SH0265<SH0265> (recessive)
- 2L1685: 2L1685<2L1685> (recessive) PMID:17603108
- eIF4EHP: eIF4EHP<05b> (recessive)
- wisp (wispy): wisp<6> (maternal effect, recessive); wisp<7> (maternal effect, recessive); wisp<11> (maternal effect, recessive); 7 more
- cad: cad<264> (embryonic stage, germline clone, maternal effect, recessive); cad<264> (recessive)
- l(1)L10: l(1)L10<1> (recessive)
- l(3)S088501a: l(3)S088501a<S088501a> (recessive) PMID:9409831; l(3)S088501a<S088501a> (recessive)
- crol: crol<k08217> PMID:10753511; crol<06470> PMID:10753511; crol<SK1> PMID:29051389; 10 more
- Ctr1B: Ctr1B<3-4> (conditional, recessive) PMID:12966081
- l(3)93Fc (lethal (3) 93Fc): l(3)93Fc<2> (recessive) PMID:17246190
- how: how<stru-3R-3> (recessive) PMID:9344542; how<15> (recessive) PMID:9169854; how<1A122> (recessive) PMID:9169854; 7 more
- l(2)SH1054: l(2)SH1054<SH1054> (recessive)
- Klp64D: Klp64D<l4> (recessive) PMID:14521834; Klp64D<n123> (recessive) PMID:10545496; Klp64D<k5> (recessive) PMID:10545496; 9 more
- l(1)7Fh: l(1)7Fh<PG112> (recessive); l(1)7Fh<PG112> (recessive) PMID:11744370
- en: en<LI034> (recessive); en<43> PMID:2990728; en<43> PMID:3917855; 86 more
- mir-8: mir-8<Δ-M> PMID:33892772; mir-8<Δ2> (recessive) PMID:25535920
- l(3)01728 (lethal (3) 01728): l(3)01728<01728> (recessive) PMID:9205135; l(3)01728<01728> (recessive) PMID:10471706
- l(1)D36.5: l(1)D36.5<D36.5> (recessive) PMID:1379333
- Acer: Acer<k07704> (recessive) PMID:10471706; Acer<k07704> (recessive)
- mwr: mwr<2> (embryonic stage, maternal effect, recessive) PMID:8978058; mwr<a> (embryonic stage, maternal effect, recessive) PMID:8978058; mwr<4> (embryonic stage, maternal effect, recessive) PMID:8978058; 2 more
- Nmt (N-myristoyl transferase): Nmt<j1C7> (recessive) PMID:10471706; Nmt<j1C7> (recessive)
- l(2)SH0007: l(2)SH0007<SH0007> (recessive)
- afl: afl<ts> (recessive, heat sensitive)
- l(1)27: l(1)27<27> (recessive)
- l(2)SH0707: l(2)SH0707<SH0707> (recessive)
- l(3)S147915d: l(3)S147915d<S147915d> (recessive) PMID:9409831
- l(3)rI327: l(3)rI327<rI327> (recessive) PMID:8798144
- l(2)SH0462: l(2)SH0462<SH0462> (recessive)
- RNaseZ: RNaseZ<TH23> (recessive); RNaseZ<BM128> (recessive); RNaseZ<TH17> (recessive); 1 more
- Cp190: Cp190<H31-2> PMID:15574329; Cp190<H53-2> PMID:15574329
- l(2)k10111: l(2)k10111<k10111> (recessive)
- Pfas: Pfas<7> (recessive) PMID:2803228; Pfas<4> (recessive) PMID:2803228
- l(3)68Ba: l(3)68Ba<2> (recessive) PMID:3082712; l(3)68Ba<3> (recessive) PMID:3082712
- mars (mars): mars<102> PMID:19174464
- Forkoid: Forkoid<1> (recessive)
- l(3)73Ak (lethal (3) 73Ak): l(3)73Ak<110> (recessive); l(3)73Ak<6> (recessive)
- ndl: ndl<9> (maternal effect, recessive) PMID:8844153; ndl<14> (maternal effect, recessive) PMID:8844153; ndl<5> (maternal effect, recessive) PMID:8844153; 12 more
- ty: ty<2> (recessive)
- l(1)7B: l(1)7B<MR> (recessive) PMID:6815525
- l(3)S141110: l(3)S141110<S141110> (recessive); l(3)S141110<S141110> (recessive) PMID:9409831
- nAChRbeta1: nAChRβ1<TG4> PMID:34849910
- GstS1: GstS1<k08805> (recessive); GstS1<04227> (recessive)
- mRpS29: mRpS29<02> (recessive)
- Axn: Axn<V72R.I169R.L170R.KI> (heat sensitive) PMID:26974125; Axn<1511> PMID:29093440; Axn<S044230> (recessive) PMID:9409831; 6 more
- l(2)SH0598: l(2)SH0598<SH0598> (recessive)
- ash1: ash1<24> (recessive) PMID:7982557; ash1<29> (recessive) PMID:7982557; ash1<18> (recessive) PMID:7982557; 36 more
- l(2)Q73: l(2)Q73<Q73> (recessive) PMID:10581287
- Jarid2: Jarid2<j2B8> (recessive); Jarid2<j2B8> (recessive) PMID:10471706; Jarid2<KO> (recessive) PMID:28701701
- Nuak: Nuak<K99R> PMID:37713608
- l(2)46Eh: l(2)46Eh<29-26> PMID:11810242
- l(2)60A-M: l(2)60A-M<unspecified> (recessive) PMID:10353905
- 2L3910: 2L3910<2L3910> (recessive) PMID:17603107
- l(3)ry74: l(3)ry74<1> (recessive) PMID:1849859
- l(3)S066317: l(3)S066317<S066317> (recessive); l(3)S066317<S066317> (recessive) PMID:9409831
- l(2)39Ah: l(2)39Ah<I243> PMID:17249097
- nrv3: nrv3<15> PMID:23248276; nrv3<47> PMID:23248276
- Cul2: Cul2<02074> (recessive); Cul2<05230> (recessive) PMID:10471706; Cul2<05230> (recessive); 1 more
